Organism: Homo sapiens
Source: Enrichr library Rummagene kinases
Set type: gene sets mined from supplementary tables of open-access papers
Resource: https://rummagene.com/

Genes (28):
ACOX1, AIFM3, AMACR, APCDD1, ARID3A, CBFA2T2, CDX2, CFTR, CTTNBP2, DDC, GGH, GPR15LG, HSF5, OSER1, PHYH, PLCB4, PPP1R14C, PPP1R14D, PTPRD, PTPRO, RNF43, RUBCNL, SATB2, SPINK1, TNNC2,
TSPAN6, VAV3, ZSWIM1

Gene set: PMC9279158-41588 2022 1100 MOESM3 ESM.xlsx-Supplementary Table 4-Popovici BRAF DOWN BRAF
Study: PMC9279158
